Structure: antennal lobe glomerulus
Species: Drosophila melanogaster
Database: Alliance of Genome Resources curated wild-type expression
Description: Discrete partition of the antennal lobe, defined by a specific set of sensory neurons (Bates et al., 2020). There are 51 olfactory and 7 non-olfactory (VP) glomeruli (Bates et al., 2020; Marin et al., 2020).
Identifier: FBbt:00003925
Parent terms: is a glomerulus; part of antennal lobe
Child terms with annotated genes: embryonic/larval antennal lobe glomerulus (26); adult antennal lobe glomerulus (98)

Genes expressed here (4):
- caps (capricious): (pupal stage, in situ reporter) PMID:19915565; (pupal stage, immunohistochemistry) PMID:19915565
- Drl-2 (Derailed 2): (pupal stage P7, immunohistochemistry) PMID:19369566
- robo1 (roundabout 1): (pharate adult stage P9, immunohistochemistry) PMID:15056612
- robo3 (roundabout 3): (pharate adult stage P9, immunohistochemistry) PMID:15056612

Further genes annotated to more specific terms (111):
DIP-epsilon Or98a Ir93a AstA Or46a Or30a Mip Or56a lz lncRNA:sphinx sfl Dop1R1 Or13a Ten-a Tk Wnt5 Or47b Or59b Or24a Or42b Nplp1 5-HT2A VGAT Ir76b Or19a
Ir31a Or74a Or7a drk Or59c Or23a drl Toll-7 Ir75a ChAT Or85f Or35a Or19b Or88a Ir84a Toll-6 Or49a Ir64a Fkbp14 Or47a Orco Or63a Or65c TkR99D Or2a
Myo31DF Ir40a Or67b Or59a Gr28a Or67a Or43a Or85e Or83a Or69a brv1 Or1a Gr64f Or43b Or33a Or33c Gr5a Or71a Or33b Or45b Ir75d Or22b brp Or10a fru
Or85d SIFa Or67c Ent2 Or49b Rdl sNPF Ir8a Ir76a Or22c hec Or67d Or85a Or22a Or9a Moe Or85c Ir25a Or65a Or82a Gr64b DIP-gamma Gr63a Or83c mGluR
Or92a Ir68a Ten-m CG14207 Ir41a Or42a Ms Or65b Or45a Ir92a Gr21a
